Organism: Homo sapiens
Source: Human Reference Atlas ASCT+B tables
Organ: allen brain
References: Siletti, Kimberly et al. 2022. "Transcriptomic diversity of cell types across the adult human brain." bioRxiv. https://doi.org/10.1101/2022.10.12.511898; https://doi.org/10.1101/2022.10.12.511898

Gene markers (2):
HOXD3, SALL3

Cell type: Splat_348, allen brain
Located in: medulla oblongata
